Set: mir200b
Organism: Homo sapiens
Source: Harmonizome dataset GeneRIF Biological Term Annotations
Set type: biological term
Association: gene-biological term associations from literature-supported statements describing functions of genes
Measurement: association by literature curation

Genes (39):
BMI1, CAGE1, CCND1, CREB1, E2F3, ELAVL1, EP300, ETS1, EZH2, FLT1, FOXM1, KDR, KRAS, MIR10A, MIR137, MIR143, MIR152, MIR15B, MIR200A, MIR200B, MIR200C, MIR205, MIR210, MIR22, MIR338,
MIR34B, MIR429, MIR9-1, MIR9-3, MMP2, MSN, NOTCH1, RAC1, RND3, TGFBR2, TIMP2, VEGFA, WNT1, ZEB2
